HDAC2
Homo sapiens, Harmonizome dataset Pathway Commons Protein-Protein Interactions

histone deacetylase 2. This gene product belongs to the histone deacetylase family. Histone deacetylases act via the formation of large multiprotein complexes, and are responsible for the deacetylation of lysine residues at the N-terminal regions of core histones (H2A, H2B, H3 and H4). This protein forms transcriptional repressor complexes by associating with many different proteins, including YY1, a mammalian zinc-finger transcription factor. Thus, it plays an important role in transcriptional regulation, cell cycle progression and developmental events. Alternative splicing results in multiple transcript variants. [provided by RefSeq, Apr 2010] (NCBI Entrez Gene Database, 3066)

Link: http://www.ncbi.nlm.nih.gov/gene/3066
Set type: interacting protein
Association: protein-protein associations from low-throughput or high-throughput protein-protein interaction data
Measurement: association by data aggregation

Genes (1558):
AASS, ABCB7, ABCF1, ABCF3, ACACA, ACADM, ACIN1, ACOT8, ACTB, ACTBL2, ACTC1, ACTG2, ACTL6A, ACTN1, ACTR1A, ACTR2, ACTR3, ADH5, ADNP, AEBP2, AFDN, AFG2A, AFG2B, AGGF1, AHNAK,
AIFM1, AIRE, AKAP8, AKAP8L, ALDH18A1, ALDH1B1, ALKBH7, ALYREF, AMBRA1, ANAPC1, ANAPC2, ANAPC7, ANLN, ANTXR1, ANXA11, ANXA2, ANXA7, AP1B1, AP2A1, AP2A2, AP2B1, AP2M1, AP3B1, AP3B2, AP3D1,
APBB1IP, APEX1, API5, APPL1, AQR, AR, ARAP1, ARB2A, ARCN1, ARF4, ARF5, ARFGEF2, ARFIP1, ARGLU1, ARHGAP17, ARHGAP21, ARHGAP29, ARHGEF1, ARHGEF11, ARHGEF12, ARHGEF2, ARHGEF6, ARID1A, ARID2, ARID4A,
ARID4B, ARID5B, ARL1, ARPC5L, ARR3, ARRB1, ARRB2, ARSB, ASH2L, ASS1, ATAD3A, ATF2, ATM, ATP1A1, ATP2A2, ATP5F1B, ATP5F1C, ATP5MF, ATP9A, ATR, ATRX, AURKA, AURKB, BABAM1, BAG2,
BAHD1, BANF1, BAZ1A, BAZ1B, BBX, BCAS2, BCL11A, BCL11B, BCL6, BCL7C, BCLAF1, BCR, BEND3, BID, BLM, BLOC1S1, BMS1, BOLA2, BRCA1, BRCA2, BRD2, BRD4, BRD7, BRD8, BRI3BP,
BRIX1, BRMS1, BRMS1L, BSN, BTAF1, BUB1, BUB1B, BUB3, BZW1, BZW2, C1QBP, C8orf33, CABIN1, CACNA1C, CALM1, CAMK2D, CAND1, CAPG, CAPN1, CAPRIN1, CAPZA1, CAPZA2, CAPZB, CARD10, CBFA2T3,
CBX3, CBX5, CBX7, CBX8, CCN1, CCNB1, CCND1, CCNT1, CCT2, CCT3, CCT4, CCT5, CCT6A, CCT7, CCT8, CD8A, CDC16, CDC20, CDC23, CDC27, CDC5L, CDC73, CDH1, CDK1, CDK12,
CDK13, CDK2AP1, CDK2AP2, CDK3, CDK4, CDK7, CDK9, CDKN1A, CDKN2AIP, CDYL, CEBPA, CENPF, CEPT1, CFL1, CHCHD2, CHD1L, CHD2, CHD3, CHD4, CHD7, CHD8, CHEK1, CHERP, CHLSN, CHRAC1,
CHTF18, CHUK, CIAO1, CIITA, CIRSR, CIZ1, CKAP5, CLASP1, CLIC1, CLINT1, CLNS1A, CLOCK, CLP1, CLTA, CLTB, CLTC, CMYA5, CNOT1, CNOT10, CNOT12, CNOT3, COPA, COPB1, COPB2, COPG1,
COPG2, COPRS, COPS3, COPS5, COPS6, CPNE1, CPNE3, CPSF1, CPSF2, CPSF3, CPSF4, CPSF7, CREB1, CREB3L2, CREBBP, CSE1L, CSK, CSN2, CSNK1A1L, CSNK2A1, CSNK2A2, CSNK2B, CSTF3, CTBP1, CTBP2,
CTCF, CTNNA1, CTNND1, CTPS1, CTTN, CTTNBP2NL, CUL1, CUL5, CWC15, DAXX, DBN1, DCAF7, DCD, DCTN1, DCTN2, DDB1, DDX1, DDX17, DDX18, DDX19A, DDX19B, DDX20, DDX21, DDX23, DDX27,
DDX39A, DDX39B, DDX3X, DDX3Y, DDX41, DDX42, DDX46, DDX47, DDX5, DDX50, DDX52, DDX53, DDX54, DDX6, DECR1, DEFA1, DEK, DELEC1, DEPDC7, DGCR8, DGKE, DGKZ, DHX15, DHX30, DHX8,
DHX9, DIAPH1, DIAPH3, DIDO1, DIMT1, DKC1, DMAP1, DNAH2, DNAJA1, DNAJA2, DNAJA3, DNAJB11, DNAJB6, DNAJC13, DNM1L, DNM2, DNMT1, DNMT3B, DNTTIP1, DOCK1, DOCK2, DOCK5, DOCK8, DPF2, DPM1,
DPY30, DRG1, DROSHA, DSP, DTYMK, DYNC1H1, DYNC1I2, DYNC1LI1, DYNC1LI2, DYNC2I1, DYNC2I2, DYNLL1, DYNLL2, DYNLRB1, E2F4, E2F5, E2F6, EBNA1BP2, ECT2, EDC4, EED, EEF1A1, EEF1A1P5, EEF1A2, EEF1G,
EEF2, EEFSEC, EFTUD2, EHD1, EHD4, EHMT1, EHMT2, EID2, EIF2AK4, EIF2B4, EIF2D, EIF2S1, EIF2S2, EIF2S3, EIF3A, EIF3B, EIF3E, EIF3G, EIF3H, EIF3I, EIF3L, EIF4A1, EIF4A2, EIF4A3, EIF4B,
EIF4ENIF1, EIF4G1, EIF4G2, EIF4G3, EIF5B, ELAVL1, ELF2, ELL3, ELP1, EMD, EML3, EMSY, ENAH, EP400, EPB41L3, EPB41L5, EPPK1, EPS8L2, ERAL1, ERCC1, ERCC3, ERCC6L, ERG, ERH, ESCO1,
ESCO2, ESD, ESR1, ESRRA, ETF1, ETFA, ETV6, EWSR1, EXOC1, EXOC2, EXOC3, EXOC4, EXOC5, EXOC7, EXOSC10, EXOSC2, EXOSC3, EXOSC6, EZH1, EZH2, FAF1, FAM50B, FANCD2, FANCI, FARSB,
FASN, FBL, FBXO30, FBXO38, FBXW7, FBXW8, FEN1, FERMT1, FHOD1, FIP1L1, FKBP3, FLNA, FLNB, FMR1, FOXP3, FTSJ3, FUBP1, FUS, FYTTD1, G3BP1, G3BP2, GANAB, GAPDH, GATA4, GATAD1,
GATAD2A, GATAD2B, GCDH, GCN1, GEMIN4, GEMIN6, GFI1, GFI1B, GLCCI1, GLI1, GLI3, GLYR1, GMPS, GNA14, GNAS, GNB1, GNB2, GNB3, GNB4, GNL2, GNL3, GOLGA2, GOLGB1, GPHN, GPS2,
GRWD1, GSDME, GSE1, GSN, GSPT1, GTF2I, GTF3C1, GTF3C2, GTF3C3, GTF3C4, GTF3C5, GTPBP1, GTPBP4, GULP1, H1-1, H1-10, H1-2, H1-4, H2AB1, H2AC1, H2AC12, H2AC13, H2AC14, H2AC19, H2AC20,
H2AC21, H2AC25, H2AC4, H2AC6, H2AC7, H2AX, H2AZ1, H2BC1, H2BC11, H2BC12, H2BC12L, H2BC13, H2BC14, H2BC15, H2BC17, H2BC18, H2BC21, H2BC26, H2BC3, H2BC5, H2BC7, H2BC9, H3-3A, H3-4, H3C15,
H3C2, H4C6, HACD3, HACL2, HADHB, HASPIN, HAUS7, HBS1L, HCFC1, HDAC1, HDAC10, HDAC3, HDAC4, HDAC7, HDGF, HDIP1, HDLBP, HELLS, HIC2, HIF1A, HIF1AN, HIGD1A, HIP1R, HIRA, HLTF,
HMG20A, HMG20B, HMGA1, HMGB1, HMGB2, HMGB3, HMMR, HNRNPA0, HNRNPA1, HNRNPA1L2, HNRNPA2B1, HNRNPA3, HNRNPAB, HNRNPC, HNRNPD, HNRNPF, HNRNPH1, HNRNPH2, HNRNPK, HNRNPM, HNRNPR, HNRNPU, HNRNPUL1, HOPX, HOXA11,
HPF1, HR, HSF1, HSP90AA1, HSP90AB1, HSP90B1, HSPA12A, HSPA1B, HSPA1L, HSPA4, HSPA5, HSPA6, HSPA8, HSPA9, HSPB1, HSPD1, HSPH1, HTATSF1, HTR4, HUWE1, IDH2, IDH3A, IDH3B, IDH3G, IFFO2,
IFRD1, IGF2BP1, IGF2BP2, IK, IKBKE, IKZF1, IKZF2, IKZF3, IKZF4, ILF2, ILF3, ILK, IMPDH2, ING1, ING2, INO80E, INTS1, INTS10, INTS12, INTS13, INTS14, INTS15, INTS3, INTS6, INTS8,
IPO13, IPO4, IPO5, IPO7, IPO9, IQGAP1, IQGAP2, IQGAP3, IRAK1, IRS1, IRS4, ITPK1, JARID2, JUP, KANK1, KANK2, KANSL1, KCNAB1, KDM1A, KDM5A, KDM5B, KDM5C, KHDRBS1, KIF11, KIF21A,
KIF27, KIF2A, KIF2C, KIF4A, KIFBP, KLF4, KLF5, KMT2D, KNL1, KNSTRN, KPNA1, KPNA2, KPNA3, KPNA4, KPNA6, KPNB1, KTI12, L3MBTL1, LACTB, LAMA3, LARP1, LARP4, LAS1L, LBR, LDB1,
LDLRAP1, LEF1, LENG9, LEO1, LGALS7B, LIMA1, LIMS1, LMNA, LMO4, LMO7, LONP1, LRP11, LRPPRC, LRRC1, LRRC40, LRRC47, LRRC59, LRWD1, LTF, LUC7L2, LUC7L3, LUZP2, LYAR, LYL1, MACF1,
MACROH2A1, MACROH2A2, MAD1L1, MAF, MAFK, MAGED2, MAGEE2, MAP1B, MAP2K2, MAP2K3, MAP2K4, MAP2K7, MAP3K1, MAP3K14, MAP3K7, MAP7, MAPK1, MAPKAP1, MAPKAPK2, MARK2, MARS1, MASTL, MATR3, MAX, MBD1,
MBD2, MBD3, MBD3L1, MBD3L2, MBTPS1, MCF2L2, MCM2, MCM3, MCM7, MDC1, MDM2, MDN1, MECP2, MED12, MED12L, MED16, MED4, MEF2C, MELK, MEN1, METTL13, MGA, MIDEAS, MIER1, MIER2,
MIER3, MKI67, MLH1, MLKL, MMS19, MOB1A, MOB4, MOGS, MORC3, MORF4L1, MORF4L2, MPO, MPP2, MRE11, MRPS22, MRPS34, MRPS9, MRTO4, MSH2, MSH3, MSH6, MTA1, MTA2, MTA3, MTCL3,
MTDH, MTPAP, MTREX, MVP, MXD1, MYBBP1A, MYBL2, MYC, MYCN, MYH10, MYH14, MYH9, MYL6, MYL6B, MYO15B, MYO1B, MYO1C, MYO5C, MYO6, MYO9A, MYO9B, MYOCD, NAA10, NACA, NACC1,
NACC2, NAP1L1, NARS1, NAT10, NAV3, NBN, NCAPD2, NCAPG, NCAPH, NCBP1, NCCRP1, NCOR1, NCOR2, NDC80, NDUFA5, NDUFA8, NDUFS1, NDUFS2, NDUFS3, NEDD8, NEK9, NELFB, NELFCD, NF1, NFATC1,
NFATC2, NFIA, NFIC, NFKB1, NFKB2, NFKBIA, NGEF, NIBAN2, NIPBL, NKTR, NOLC1, NONO, NOP10, NOP2, NOP56, NOP58, NPM1, NR2C1, NR2C2, NR2E1, NR2F1, NR2F2, NR2F6, NR3C1, NRF1,
NRG1, NRIP1, NSD2, NSF, NSUN2, NSUN5, NUCLEOLIN, NUDC, NUDT21, NUF2, NUMA1, NUP107, NUP133, NUP153, NUP155, NUP210, NUP214, NUP37, NUP62, NUP93, OAT, OGT, OLA1, ORC2, ORC3,
OVOL1, OXSR1, P4HA1, P4HB, PA2G4, PABPC1, PABPC3, PABPC4, PABPN1, PADI4, PAK1, PAK4, PAK5, PARK7, PARP1, PARP14, PARP2, PARP4, PARVA, PARVB, PAXIP1, PBRM1, PCBP1, PCBP2, PCF11,
PCNA, PCNT, PDCD10, PDCD6IP, PDE4D, PDLIM7, PELO, PELP1, PFDN2, PFDN5, PFDN6, PFKFB3, PFKM, PFKP, PGAM5, PHB2, PHC1, PHC2, PHF12, PHF21A, PHGDH, PHKA2, PIAS4, PICALM, PIGR,
PIK3C2A, PIK3R4, PIMREG, PIP, PKM, PKN2, PKNOX1, PKP3, PLEC, PLK1, PLOD3, PLRG1, PML, PNN, POF1B, POGZ, POLD1, POLDIP3, POLE, POLE2, POLR1A, POLR1B, POLR1C, POLR1F, POLR2A,
POLR2B, POLR2E, POLR3D, POLR3E, POLRMT, POP1, POTEKP, PPARD, PPARG, PPFIA1, PPIA, PPM1A, PPM1B, PPM1D, PPP1CA, PPP1R12A, PPP1R8, PPP2CA, PPP2CB, PPP2R1A, PPP2R1B, PPP6C, PPP6R3, PPT1, PRCC,
PRDM1, PRDM16, PRDM4, PRKAG1, PRKAR2A, PRKDC, PRMT1, PRMT5, PRP4K, PRPF19, PRPF3, PRPF40A, PRPF6, PRPF8, PSIP1, PSMA1, PSMA2, PSMA3, PSMA4, PSMA5, PSMA7, PSMB1, PSMB3, PSMB4, PSMB5,
PSMC1, PSMC2, PSMC3, PSMC4, PSMC5, PSMC6, PSMD1, PSMD11, PSMD12, PSMD13, PSMD2, PSMD3, PSMD4, PSME4, PSTPIP2, PTBP1, PTBP2, PTBP3, PTGES2, PTMA, PTPN14, PUF60, PUM1, PUM2, PURA,
PWP1, PWP2, PWWP2A, RAB11FIP5, RACGAP1, RAD18, RAD21, RAD50, RAE1, RAF1, RALY, RAN, RANBP2, RANGAP1, RARA, RAVER1, RB1, RBBP4, RBBP5, RBBP7, RBL1, RBM10, RBM14, RBM15, RBM17,
RBM28, RBM39, RBM4, RBM45, RBM7, RBMX, RBP1, RCC2, RCOR1, RCOR2, RCOR3, RDX, RELA, REPIN1, RERE, REST, RFC1, RFC2, RFC3, RFC4, RFC5, RFX1, RFX5, RIF1, RING1,
RIOK1, RLIM, RNF130, RNF17, RNF2, RNF32-DT, RNGTT, RNH1, ROCK2, RPA1, RPL10, RPL10A, RPL11, RPL12, RPL13, RPL13A, RPL14, RPL15, RPL17, RPL18, RPL18A, RPL19, RPL21, RPL22, RPL23A,
RPL24, RPL26, RPL27A, RPL28, RPL29, RPL3, RPL30, RPL31, RPL32, RPL34, RPL35, RPL35A, RPL36, RPL36A, RPL36AL, RPL37A, RPL4, RPL5, RPL6, RPL7, RPL7A, RPL8, RPLP0, RPLP1, RPLP2,
RPN1, RPN2, RPP30, RPS11, RPS12, RPS13, RPS14, RPS15A, RPS16, RPS17, RPS18, RPS19, RPS2, RPS20, RPS23, RPS24, RPS25, RPS26, RPS3, RPS3A, RPS4X, RPS6, RPS6KA4, RPS6KB2, RPS7,
RPS8, RPS9, RPSA, RREB1, RRP12, RRP1B, RRP8, RSL1D1, RTCB, RUNX1, RUNX1T1, RUNX3, RUVBL1, RUVBL2, RXRB, S100A7, S100A8, S100A9, SACK1D, SAG, SALL1, SAP130, SAP18, SAP25, SAP30,
SAP30L, SARS1, SART1, SATB1, SCAF8, SCRIB, SCYL2, SDC3, SDHA, SEC23A, SEC23B, SEC24C, SEC31B, SEC61A1, SEC61B, SEH1L, SENP1, SENP3, SEPTIN7, SEPTIN9, SERBP1, SERPINB4, SERPINH1, SETD1A, SETDB1,
SETX, SF3A1, SF3A2, SF3A3, SF3B1, SF3B2, SF3B3, SF3B4, SFI1, SFN, SFPQ, SHC1, SHOC2, SHROOM3, SIN3A, SIN3B, SINHCAF, SIRT1, SIRT7, SKP1, SLC25A1, SLC25A11, SLC25A12, SLC25A13, SLC25A3,
SLC25A5, SLIT2, SMAD1, SMAD2, SMAD3, SMAD4, SMAD7, SMARCA1, SMARCA2, SMARCA4, SMARCA5, SMARCAD1, SMARCB1, SMARCC1, SMARCC2, SMARCD1, SMARCE1, SMC1A, SMC2, SMC3, SMC4, SMCHD1, SMN2, SMURF1, SMYD1,
SNAI1, SNAI2, SNAI3, SNAPC4, SND1, SNRNP200, SNRNP40, SNRNP70, SNRPA, SNRPA1, SNRPB2, SNRPD1, SNRPD2, SNRPD3, SNRPE, SNUPN, SNW1, SNX12, SNX2, SOX2, SP1, SP3, SPAG5, SPEN, SPIN1,
SPIN3, SPINDOC, SPTAN1, SPTBN1, SPTLC1, SQOR, SQSTM1, SRA1, SREK1, SRP19, SRP54, SRP68, SRP72, SRPK1, SRPK2, SRRM1, SRRM2, SRSF1, SRSF11, SRSF2, SRSF3, SRSF4, SRSF5, SRSF6, SRSF7,
SRSF9, SS18, SS18L1, SSBP2, SSBP3, SSR1, SSR4, SSRP1, SSUH2, SSX2, STAB1, STAG1, STAG2, STAT1, STAT3, STAU1, STK24, STK25, STK38, STRIP1, STRN, STRN3, STRN4, SUB1, SUCLG1,
SUDS3, SUGT1, SUMO1, SUMO2, SUPT16H, SUPV3L1, SUV39H1, SUZ12, SYK, SYMPK, SYNCRIP, TAB1, TAF1, TAF12, TAF15, TAF1A, TAF1B, TAF1C, TAF1D, TAF5L, TAF6, TAF9, TAL1, TANC2, TAOK1,
TARDBP, TBL1XR1, TBL2, TBP, TBX3, TCF12, TCF3, TCF7L1, TCF7L2, TCOF1, TCP1, TECR, TERF2, TERF2IP, TF, TFAP4, TFCP2, TFCP2L1, TFDP1, TFRC, THAP1, THEM6, THOC1, THOC2, THRA,
THRAP3, THRB, THYN1, TIAL1, TLE1, TLK1, TLK2, TLN1, TLN2, TMOD3, TMPO, TNFAIP2, TNPO1, TNRC18, TOP1, TOP2A, TOP2B, TOPBP1, TOX4, TP53, TP53BP1, TP73, TPR, TPX2, TRAP1,
TRERF1, TRIM21, TRIM24, TRIM28, TRIM33, TRIP12, TRIP13, TRMT1L, TRMT61A, TRPS1, TRPV4, TRRAP, TRUB1, TSC22D3, TSG101, TSR1, TTC27, TTF2, TTK, TUBA1A, TUBA1C, TUBA3C, TUBA3E, TUBA4A, TUBA8,
TUBB, TUBB1, TUBB2A, TUBB3, TUBB4A, TUBB4B, TUBG1, TUBGCP2, TUBGCP3, TUBGCP4, TUFM, TWF1, TWIST1, TXNDC5, U2AF1, U2AF2, U2SURP, UBA5, UBA52, UBAP2L, UBB, UBC, UBE2E2, UBE2H, UBE2I,
UBE2M, UBE2N, UBE2Q1, UBE2S, UBE3C, UBL4A, UBN1, UBP1, UBR2, UBR5, UBTF, UCHL5, UHRF1, UHRF2, UMPS, UNC45A, UPF1, UPF2, USF2, USO1, USP10, USP24, USP39, USP48, USP7,
USP9Y, UTP3, VASP, VBP1, VCP, VDR, VHL, VIM, VPS13D, VPS33A, VPS33B, VPS35, VPS36, VPS51, VRK1, WAPL, WDR18, WDR26, WDR33, WDR36, WDR5, WDR77, WEE1, WIZ, WRN,
WRNIP1, XPO1, XPO5, XPO6, XPOT, XRCC4, XRCC5, XRCC6, XRN1, XRN2, YAF2, YBX1, YBX3, YEATS2, YEATS4, YLPM1, YTHDC2, YTHDF2, YWHAB, YWHAE, YWHAG, YWHAH, YWHAQ, YY1, ZBTB16,
ZBTB2, ZBTB7A, ZBTB7B, ZBTB7C, ZC3HAV1, ZC3HC1, ZEB2, ZFP1, ZFPM2, ZGPAT, ZHX3, ZMYM2, ZMYM3, ZMYM4, ZMYND8, ZNF121, ZNF217, ZNF281, ZNF318, ZNF326, ZNF335, ZNF461, ZNF462, ZNF512B, ZNF516,
ZNF521, ZNF592, ZNF609, ZNF638, ZNF687, ZNF827, ZRANB2, ZZZ3
